Organism: Homo sapiens
Source: Harmonizome dataset CCLE Cell Line Gene Mutation Profiles
Set type: cell line
Association: gene-cell line associations by mutation of gene in cell line
Measurement: gene mutation by hybrid capture sequencing

Genes (87):
AAK1, ADAM28, AKAP12, ALPK2, ARAF, CACNA1F, CDC5L, CDK12, CDK18, CDKL3, CHD5, CHIC2, CNTN5, CNTN6, COL3A1, CREB3L2, CSMD3, CSNK1E, CTBP2, CUBN, CXCL12, DACH1, DDR2, DGKB, DIABLO,
DNAH8, DYRK1A, EGFR, EIF2AK4, ERG, ETV1, EXT1, FLI1, FMN2, GLI2, GRIA3, HDAC4, HNF1A, INHBA, INPP4B, ITGA5, KMT2C, KRAS, LMTK3, MAP3K1, MAP3K2, MAPKAPK3, MCM3AP-AS1, MIEN1, MKRN3,
MSH3, MYH11, NCAM1, NEK1, NLK, NPM1, NPR1, NSD2, PAX3, PDE4DIP, PDGFRA, PDK4, PGR, PIP4K2A, PNMT, PRKCB, PTCH2, RAG1, RASGRF1, RET, RIOK2, ROBO2, ROCK2, RPS6KB1, SCD5,
STAT1, STIL, STK31, TAB2, TAOK2, TGFB3, TNNI3K, TP53, TRIM33, TSHR, TTN, TXK

Set: NCIH1355
